# intracellular distribution of mitochondria

Organism: Macaca mulatta
Source: Gene Ontology annotations
Aspect: biological process
Evidence codes: IBA biological aspect of ancestor; IEA electronic annotation

Any process that establishes the spatial arrangement of mitochondria within the cell.

Genes annotated directly (4):
- LRRK2 (leucine rich repeat kinase 2): involved in, IEA
- ARMC1 (armadillo repeat containing 1): involved in, IEA
- DNM1L (dynamin 1 like): involved in, IBA; IEA
- CLUH (clustered mitochondria homolog): involved in, IBA

Identifier: GO:0048312
Synonyms: mitochondria positioning within cell; mitochondrion positioning within cell
Parent terms: is a mitochondrion distribution
